Phenotype: round head
Species: Mus musculus
Database: Mouse Genome Informatics, Mammalian Phenotype annotations of single-gene genotypes
Description: overall shape of the head is more circular than usual as viewed from the front
Identifier: MP:0030245
Synonyms: circular head; round head shape; rounded head
Parent terms: is a abnormal head shape

Genes whose perturbation gives this phenotype (11):
- Mmp14 (matrix metallopeptidase 14 (membrane-inserted)): Mmp14<sabe>/Mmp14<sabe>
- Npr2 (natriuretic peptide receptor 2): Npr2<cn-2J>/Npr2<cn-2J>
- Braf (B-Raf proto-oncogene, serine/threonine kinase): Braf<tm1Bbd>/Braf<+> PMID:21383153
- Tmem94 (transmembrane protein 94): Tmem94<em1Mcvm>/Tmem94<em1Mcvm> PMID:30526868
- Csgalnact1 (chondroitin sulfate N-acetylgalactosaminyltransferase 1): Csgalnact1<tm1.1Migar>/Csgalnact1<tm1.1Migar> PMID:30459452
- Bpnt2 (3'(2'), 5'-bisphosphate nucleotidase 2): Bpnt2<Gt(KST245)Byg>/Bpnt2<Gt(KST245)Byg> PMID:18539921
- Rit1 (Ras-like without CAAX 1): Rit1<tm1.1Tumg>/Rit1<+> PMID:30898653
- Eml1 (echinoderm microtubule associated protein like 1): Eml1<m1Btlr>/Eml1<m1Btlr>
- Slc10a7 (solute carrier family 10 (sodium/bile acid cotransporter family), member 7): Slc10a7<tm1a(EUCOMM)Hmgu>/Slc10a7<tm1a(EUCOMM)Hmgu> PMID:30082715
- Fgfr3 (fibroblast growth factor receptor 3): Fgfr3<tm2Wei>/Fgfr3<+> PMID:10200283; Fgfr3<tm1.1Iwa>/Fgfr3<+> PMID:11406607; Fgfr3<tm4.1Cxd>/Fgfr3<+> PMID:11406607; 3 more
- Ltbp3 (latent transforming growth factor beta binding protein 3): Ltbp3<tm1Bdvc>/Ltbp3<tm1Bdvc> PMID:11790802
